Organism: Homo sapiens
Source: Harmonizome dataset DISEASES Text-mining Gene-Disease Association Evidence Scores
Set type: disease
Association: gene-disease associations from automated text-mining of biomedical literature
Measurement: association by text-mining

Genes (275):
CD79A, TGM2, HLA-DQA1, HLA-C, MYO9B, LCT, HLA-DRB1, HLA-DQA2, IL18RAP, CD4, TAGAP, MICA, PREP, SH2B3, CTLA4, HLA-DQB1, IL15, HLA-DQB3, ITGAE, ALPG, ALPP, ALPL, RGS1, CSN1S1, HLA-DPB1,
LPP, GAD2, BLTP1, ADAD1, ALB, TGM1, KLRK1, TJP1, HLA-A, BCKDHB, FOXP3, TRAC, TPO, PTH, TIA1, PARD3, GZMB, SI, FTL, FTH1, CCK, INS, NCAM1, TRBV9, AHSA2P,
KLRD1, CD7, TGM6, IL21, CELA1, MLN, CELA3B, HLA-DRB4, THEMIS, GAST, PTPN22, PTPN3, LALBA, TMPRSS15, DDX59, WDR11, SSUH2, DGAT2L6, OCLN, CLEC16A, CALR, TGFB1, TG, TFRC, CBLIF,
ALPI, GIP, CCR9, ZNF347, CLDN2, LAP3, TLR4, IGHV1-2, TBX21, TNF, RAET1G, KLC3, PUS10, TGM3, CD83, UBE2L3, TREH, SPINK4, ICAM1, IFNG, A1BG, PTPN12, ANPEP, OLIG3, FRMD4B,
PTPRD, IGHA1, IL2RA, ATP12A, ATP4A, KIR2DL2, CSAG1, TNFAIP3, LAD1, BACH2, IL1B, IL10, GHRL, MICB, HLA-B, HLA-E, KLRB1, GBGT1, CD86, IL18R1, KLRC2, SST, SH2B2, LYZ, PRF1,
IGF1, CD80, DEFB1, F2, EEF1AKMT3, GGT1, CD226, FASLG, ZMIZ1, CCR3, PTPN11, CHM, NGLY1, ELMO1, CLDN3, RNASE3, SYMPK, APPL1, NKX2-3, PBX3, IRF1, LTF, ARL6IP5, IL2, PYY,
SOX13, IL23R, IL18, CD8A, CTSW, B3GAT1, GLS, SLC5A8, PTPN2, TBC1D7, HLA-DMA, CLDN4, BGLAP, OR10A4, KRT37, SPPL2A, IL12RB1, INSM2, CAPZB, PGPEP1, IFIH1, TBX1, REL, ACD, IL12RB2,
FN1, MAP1LC3A, DERL3, REG3A, C1QTNF6, HFE, IL17RE, C4A, LILRA3, NELFCD, PPY, PRSS16, PRSS3, NTS, PPP2R3A, CYP4F2, LHFPL6, ANKRD55, DPP4, ICOSLG, MPHOSPH9, TLR2, NDUFA5, ATG16L1, GZMA,
GGT6, GNA13, CRTAM, ABR, KMT5B, GGTLC1, VTCN1, AIRE, GOT2, TSPAN31, LEP, TNFRSF11B, CD44, SLC7A6, MMP3, USP8, GLI1, CCL25, KIR3DL3, CIITA, SMARCD3, MUC15, GLS2, MTHFR, CD3E,
UBASH3A, NOD2, SERPINA1, TJP3, SLC11A2, IL17A, BHMT2, TSFM, MBL2, GGT5, CD69, PPP2R5C, NLRP1, RPL19, CGN, IL6, GNG8, CD5, MIR192, HACE1, HLA-G, MANEAL, SLC6A4, PPP6C, MMP1,
COG6, GGT7, SZRD1, MS4A2, GGH, NDUFB9, CD52, CYP4F3, MARVELD2, TLR3, IRGM, CD3D, DHX15, SDC4, COL1A2, IL1A, RORC, CD163, PTPRK, CCL14, CXCR3, MMP12, CD68, GOT1, IGFBP3

Set: celiac disease
A food allergy that is caused by a reaction located_in small intestine to gliadin, a prolamin (gluten protein) found in wheat, and similar proteins found in the crops of the tribe Triticeae. The disease is associated with HLA-DQ gene. It has_symptom abdominal pain, has_symptom constipation, has_symptom diarrhea, has_symptom nausea and vomiting, and has_symptom loss of appetite.. A malabsorption syndrome that is precipitated by the ingestion of GLUTEN-containing foods, such as wheat, rye, and barley. It is characterized by INFLAMMATION of the SMALL INTESTINE, loss of MICROVILLI structure, failed INTESTINAL ABSORPTION, and MALNUTRITION.|A food hypersensitivity that is caused by a reaction located_in small intestine to gliadin, a prolamin (gluten protein) found in wheat, and similar proteins found in the crops of the tribe Triticeae. The disease is associated with HLA-DQ gene. It has_symptom abdominal pain, has_symptom constipation, has_symptom diarrhea, has_symptom nausea and vomiting, and has_symptom loss of appetite.|A malabsorption syndrome that is precipitated by the ingestion of foods containing GLUTEN, such as wheat, rye, and barley. It is characterized by INFLAMMATION of the SMALL INTESTINE, loss of MICROVILLI structure, failed INTESTINAL ABSORPTION, and MALNUTRITION. (Experimental Factor Ontology, EFO_0001060)
